GO term: toll-like receptor 2 signaling pathway
Species: Canis lupus familiaris
Database: Gene Ontology annotations
Description: The series of molecular signals initiated by a ligand binding to toll-like receptor 2.
Identifier: GO:0034134
Synonyms: TLR2 signaling pathway; toll-like receptor 2 signalling pathway
Parent terms: is a cell surface toll-like receptor signaling pathway
Aspect: biological process
Evidence codes: IBA biological aspect of ancestor; IEA electronic annotation

Genes annotated directly (4):
- IRAK1 (interleukin 1 receptor associated kinase 1): involved in, IBA; IEA
- PIK3AP1 (phosphoinositide-3-kinase adaptor protein 1): involved in, IEA
- TLR2 (toll like receptor 2): involved in, IEA
- TNIP2 (TNFAIP3 interacting protein 2): involved in, IBA; IEA
